Gene list: GOBP_RESPONSE_TO_STEROL_DEPLETION
Species: Homo sapiens
Database: MSigDB 2026.2.Hs, GO biological process
Description: response to sterol depletion
Exact source: GO:0006991

Members (17):
AMFR, ARHGEF10L, ERLIN1, ERLIN2, FBXW7, INSIG1, INSIG2, LYN, MIR96, NPC1L1, PAQR3, PIP4P1, SCAP, SPRING1, SREBF1, SREBF2, ZBTB7B
